# STK10

Organism: Homo sapiens
Source: Harmonizome dataset KEA Substrates of Kinases
Set type: kinase
Association: substrate-kinase associations from low-throughput or high-throughput phosphoproteomics data
Measurement: association by data aggregation

serine/threonine kinase 10. This gene encodes a member of the Ste20 family of serine/threonine protein kinases, and is similar to several known polo-like kinase kinases. The protein can associate with and phosphorylate polo-like kinase 1, and overexpression of a kinase-dead version of the protein interferes with normal cell cycle progression. The kinase can also negatively regulate interleukin 2 expression in T-cells via the mitogen activated protein kinase kinase 1 pathway. [provided by RefSeq, Jul 2008] (NCBI Entrez Gene Database, 6793)

Genes (6):
EZR, STK10, PLK1, ADRB2, RDX, MSN

Link: http://www.ncbi.nlm.nih.gov/gene/6793
